# nuclear type mitochondrial complex I deficiency 4

Organism: Homo sapiens
Source: Alliance of Genome Resources disease annotations
Evidence codes: IAGP association of genotype and phenotype

A nuclear type mitochondrial complex I deficiency that has material basis in homozygous or compound heterozygous mutation in the NDUFV1 gene on chromosome 11q13.2.

Associated genes (1):
- NDUFV1 (NADH:ubiquinone oxidoreductase core subunit V1): implicated, IAGP

Identifier: DOID:0112082
Synonyms: MC1DN4; NDUFV1-related condition; NDUFV1-related disorder; NDUFV1-related disorders
Parent terms: is a autosomal recessive disease; is a nuclear type mitochondrial complex I deficiency
